Cell type: metaxylem, vascular system
Species: Oryza sativa
Database: Plant Cell Marker DataBase
Plant Ontology: PO:0000372
Tissue: vascular system

Markers, experimental evidence (5):
- LOC_Os01g15610: PMID 33352304
- LOC_Os07g01370: PMID 33352304, 33352304
- LOC_Os01g73980: PMID 33352304, 33352304
- LOC_Os03g63390: PMID 33352304, 33352304
- LOC_Os07g44450: PMID 33352304, 33352304

Markers, scrna-seq evidence (886):
LOC_Os01g01307.3, LOC_Os01g01650, LOC_Os01g01660.1, LOC_Os01g01700.1, LOC_Os01g02010.1, LOC_Os01g02200.1, LOC_Os01g03510.1, LOC_Os01g04290, LOC_Os01g04300, LOC_Os01g04350.1, LOC_Os01g05880, LOC_Os01g07250.1, LOC_Os01g07376, LOC_Os01g07420.1, LOC_Os01g07750, LOC_Os01g07970.1, LOC_Os01g08320.1, LOC_Os01g08450.1, LOC_Os01g08460, LOC_Os01g08814, LOC_Os01g09010.2, LOC_Os01g09280, LOC_Os01g09550, LOC_Os01g09620.1, LOC_Os01g09640.1,
LOC_Os01g09830.1, LOC_Os01g09880.1, LOC_Os01g10340.1, LOC_Os01g10850.1, LOC_Os01g11010, LOC_Os01g11460, LOC_Os01g11480.1, LOC_Os01g11810, LOC_Os01g12100.1, LOC_Os01g13000, LOC_Os01g13030.1, LOC_Os01g13660, LOC_Os01g14670.1, LOC_Os01g14970, LOC_Os01g15310, LOC_Os01g15320.2, LOC_Os01g15610.4, LOC_Os01g15830.2, LOC_Os01g16030.2, LOC_Os01g16230, LOC_Os01g16240.2, LOC_Os01g16714, LOC_Os01g17020, LOC_Os01g17430.1, LOC_Os01g18050.1,
LOC_Os01g19450.1, LOC_Os01g20181.1, LOC_Os01g21180.2, LOC_Os01g21440.2, LOC_Os01g21960, LOC_Os01g22990, LOC_Os01g23620.2, LOC_Os01g25440, LOC_Os01g27750, LOC_Os01g36460, LOC_Os01g36660, LOC_Os01g37800.2, LOC_Os01g37980.2, LOC_Os01g39000.2, LOC_Os01g41010, LOC_Os01g41660, LOC_Os01g42200, LOC_Os01g42470.2, LOC_Os01g42480, LOC_Os01g42830, LOC_Os01g43420, LOC_Os01g43520, LOC_Os01g43580, LOC_Os01g43910, LOC_Os01g44040,
LOC_Os01g44130, LOC_Os01g44330, LOC_Os01g45640.1, LOC_Os01g45730.1, LOC_Os01g46240, LOC_Os01g47050, LOC_Os01g47635, LOC_Os01g47780.2, LOC_Os01g48130.1, LOC_Os01g48440, LOC_Os01g49210, LOC_Os01g49360.1, LOC_Os01g50720, LOC_Os01g50750, LOC_Os01g51390, LOC_Os01g51430, LOC_Os01g51700.2, LOC_Os01g52730.1, LOC_Os01g52890, LOC_Os01g52900.1, LOC_Os01g53710, LOC_Os01g54620.1, LOC_Os01g54860, LOC_Os01g55229, LOC_Os01g55340.2,
LOC_Os01g55780, LOC_Os01g55830.2, LOC_Os01g55890, LOC_Os01g56450.2, LOC_Os01g57030.3, LOC_Os01g57040.2, LOC_Os01g57050.1, LOC_Os01g57450, LOC_Os01g57740, LOC_Os01g57840.1, LOC_Os01g57880, LOC_Os01g58670, LOC_Os01g58700, LOC_Os01g58730, LOC_Os01g58740, LOC_Os01g59140, LOC_Os01g59150.1, LOC_Os01g59760, LOC_Os01g60040, LOC_Os01g60410.1, LOC_Os01g60440, LOC_Os01g60960, LOC_Os01g61150, LOC_Os01g61500.1, LOC_Os01g61710.1,
LOC_Os01g61760.1, LOC_Os01g62020.1, LOC_Os01g62200, LOC_Os01g62230.2, LOC_Os01g62480, LOC_Os01g62490, LOC_Os01g62584.1, LOC_Os01g62620.1, LOC_Os01g63050, LOC_Os01g64760, LOC_Os01g65510, LOC_Os01g65550, LOC_Os01g66330, LOC_Os01g67090.1, LOC_Os01g67190, LOC_Os01g68040, LOC_Os01g68540, LOC_Os01g70190, LOC_Os01g70320.1, LOC_Os01g71050.1, LOC_Os01g72430.1, LOC_Os01g72460.1, LOC_Os01g72834.1, LOC_Os01g73040.1, LOC_Os01g73230,
LOC_Os01g73310.2, LOC_Os01g73630.1, LOC_Os01g73990.1, LOC_Os02g01060, LOC_Os02g01280.2, LOC_Os02g02320, LOC_Os02g02410.2, LOC_Os02g02840.2, LOC_Os02g03294, LOC_Os02g04325, LOC_Os02g06380.1, LOC_Os02g06570, LOC_Os02g07060.2, LOC_Os02g07980.1, LOC_Os02g08090.1, LOC_Os02g08100.2, LOC_Os02g08170, LOC_Os02g09630, LOC_Os02g10190, LOC_Os02g10730.2, LOC_Os02g12650.2, LOC_Os02g12730, LOC_Os02g13150, LOC_Os02g13520, LOC_Os02g13980.1,
LOC_Os02g15020.2, LOC_Os02g15230.1, LOC_Os02g19640.1, LOC_Os02g20850.1, LOC_Os02g21250.2, LOC_Os02g21280.1, LOC_Os02g25080, LOC_Os02g25840, LOC_Os02g30180, LOC_Os02g30470, LOC_Os02g31140, LOC_Os02g31874.1, LOC_Os02g32650, LOC_Os02g32814.1, LOC_Os02g32840.1, LOC_Os02g33060, LOC_Os02g34410.1, LOC_Os02g34510.1, LOC_Os02g34710, LOC_Os02g34870, LOC_Os02g35144, LOC_Os02g36390, LOC_Os02g36974.1, LOC_Os02g38340, LOC_Os02g39490.1,
LOC_Os02g40000, LOC_Os02g41590.1, LOC_Os02g41630.2, LOC_Os02g41780.1, LOC_Os02g42320.2, LOC_Os02g42970, LOC_Os02g43590.2, LOC_Os02g43770.1, LOC_Os02g43900, LOC_Os02g43970, LOC_Os02g44000, LOC_Os02g44730, LOC_Os02g44860.1, LOC_Os02g45200.1, LOC_Os02g45930.3, LOC_Os02g46080, LOC_Os02g46210.2, LOC_Os02g46340, LOC_Os02g46350, LOC_Os02g46962, LOC_Os02g47010.1, LOC_Os02g47370.1, LOC_Os02g47660, LOC_Os02g47980.1, LOC_Os02g48000,
LOC_Os02g48280.1, LOC_Os02g48450, LOC_Os02g48470.2, LOC_Os02g48714.1, LOC_Os02g49850.1, LOC_Os02g49860, LOC_Os02g50550, LOC_Os02g50640, LOC_Os02g50830, LOC_Os02g50860.1, LOC_Os02g51620.1, LOC_Os02g52160, LOC_Os02g52170, LOC_Os02g52430.1, LOC_Os02g52830, LOC_Os02g53520, LOC_Os02g53790.1, LOC_Os02g54030, LOC_Os02g54080, LOC_Os02g54500, LOC_Os02g54890.1, LOC_Os02g55080, LOC_Os02g56550.1, LOC_Os02g57170, LOC_Os02g57370,
LOC_Os02g57840, LOC_Os03g01210, LOC_Os03g01770.1, LOC_Os03g02775.1, LOC_Os03g02840, LOC_Os03g02860.1, LOC_Os03g03164.2, LOC_Os03g03540, LOC_Os03g03550.1, LOC_Os03g03590, LOC_Os03g05470, LOC_Os03g07300, LOC_Os03g07790, LOC_Os03g08024.2, LOC_Os03g08100, LOC_Os03g09280.1, LOC_Os03g09290, LOC_Os03g09850, LOC_Os03g10200.1, LOC_Os03g10220, LOC_Os03g10240.1, LOC_Os03g10250, LOC_Os03g10820, LOC_Os03g10860.1, LOC_Os03g11060.1,
LOC_Os03g11210, LOC_Os03g11290.1, LOC_Os03g11440.1, LOC_Os03g11530.1, LOC_Os03g12390, LOC_Os03g12680, LOC_Os03g13460.1, LOC_Os03g13950.1, LOC_Os03g14030, LOC_Os03g14270, LOC_Os03g14570.1, LOC_Os03g14610.1, LOC_Os03g14990, LOC_Os03g15270, LOC_Os03g15460.1, LOC_Os03g15630, LOC_Os03g15840, LOC_Os03g15940.2, LOC_Os03g16260, LOC_Os03g16410.1, LOC_Os03g16780.1, LOC_Os03g16980.2, LOC_Os03g17740.1, LOC_Os03g17850.1, LOC_Os03g18110,
LOC_Os03g18140, LOC_Os03g18170.1, LOC_Os03g18180.2, LOC_Os03g18420.1, LOC_Os03g18710.1, LOC_Os03g18890.2, LOC_Os03g18980.2, LOC_Os03g19260.1, LOC_Os03g19890.2, LOC_Os03g20520.1, LOC_Os03g21210, LOC_Os03g21230, LOC_Os03g21664.1, LOC_Os03g22680.1, LOC_Os03g22720.1, LOC_Os03g22800, LOC_Os03g24580.1, LOC_Os03g25050.1, LOC_Os03g25440, LOC_Os03g26450, LOC_Os03g28040.1, LOC_Os03g28400.1, LOC_Os03g29850.1, LOC_Os03g29920.1, LOC_Os03g30570,
LOC_Os03g30830.1, LOC_Os03g32470, LOC_Os03g38050, LOC_Os03g40920, LOC_Os03g43720.1, LOC_Os03g43930, LOC_Os03g44560.2, LOC_Os03g44610, LOC_Os03g45250.1, LOC_Os03g46390.1, LOC_Os03g46410.1, LOC_Os03g46730.1, LOC_Os03g47210.1, LOC_Os03g47930, LOC_Os03g48180.1, LOC_Os03g48390.1, LOC_Os03g48820.1, LOC_Os03g48950.1, LOC_Os03g50480, LOC_Os03g50885.1, LOC_Os03g51470, LOC_Os03g51600.1, LOC_Os03g52630.1, LOC_Os03g52780, LOC_Os03g52880,
LOC_Os03g53600, LOC_Os03g53860, LOC_Os03g54050.1, LOC_Os03g55070.1, LOC_Os03g55130, LOC_Os03g55290.1, LOC_Os03g55410, LOC_Os03g55420.1, LOC_Os03g55430.1, LOC_Os03g56430, LOC_Os03g56790.3, LOC_Os03g56810.2, LOC_Os03g57040.2, LOC_Os03g57460.1, LOC_Os03g57760.1, LOC_Os03g58330, LOC_Os03g58840.1, LOC_Os03g59220.2, LOC_Os03g59280, LOC_Os03g60090.1, LOC_Os03g60300.1, LOC_Os03g60340.1, LOC_Os03g60350, LOC_Os03g60589.1, LOC_Os03g60700,
LOC_Os03g60760.2, LOC_Os03g61630.1, LOC_Os03g61670, LOC_Os03g61930.2, LOC_Os03g62420.2, LOC_Os03g63060, LOC_Os03g63380, LOC_Os03g63430.2, LOC_Os03g63504, LOC_Os03g63580, LOC_Os03g63710.1, LOC_Os03g64030, LOC_Os03g64230, LOC_Os04g01300.2, LOC_Os04g01500.1, LOC_Os04g01980, LOC_Os04g02354.2, LOC_Os04g02580.1, LOC_Os04g02650, LOC_Os04g02670.2, LOC_Os04g02830.2, LOC_Os04g04030, LOC_Os04g10240.1, LOC_Os04g11980.1, LOC_Os04g15690,
LOC_Os04g16970.1, LOC_Os04g21110, LOC_Os04g24140.1, LOC_Os04g28990.1, LOC_Os04g30800, LOC_Os04g31110, LOC_Os04g31610.1, LOC_Os04g32110.1, LOC_Os04g32550.2, LOC_Os04g32820.1, LOC_Os04g32840.1, LOC_Os04g32950.1, LOC_Os04g33420.1, LOC_Os04g33450.1, LOC_Os04g33530, LOC_Os04g36820.1, LOC_Os04g36859.3, LOC_Os04g37690.2, LOC_Os04g37760, LOC_Os04g38220, LOC_Os04g38310.1, LOC_Os04g38320.2, LOC_Os04g38610.1, LOC_Os04g38880, LOC_Os04g39240,
LOC_Os04g40700.1, LOC_Os04g41229, LOC_Os04g42040.1, LOC_Os04g42134.1, LOC_Os04g42840, LOC_Os04g43290, LOC_Os04g43670, LOC_Os04g43760.3, LOC_Os04g43910, LOC_Os04g44530.1, LOC_Os04g44670, LOC_Os04g44820.2, LOC_Os04g45170, LOC_Os04g45340, LOC_Os04g45510.2, LOC_Os04g45580, LOC_Os04g45800, LOC_Os04g46660.1, LOC_Os04g47990.1, LOC_Os04g48750, LOC_Os04g48790, LOC_Os04g49000, LOC_Os04g49550.1, LOC_Os04g49700, LOC_Os04g50970.1,
LOC_Os04g51190, LOC_Os04g52270.2, LOC_Os04g52320, LOC_Os04g52370.1, LOC_Os04g52770, LOC_Os04g52800.3, LOC_Os04g53230.1, LOC_Os04g53240.2, LOC_Os04g53580, LOC_Os04g54230, LOC_Os04g54304, LOC_Os04g54390, LOC_Os04g55500, LOC_Os04g55560, LOC_Os04g55670, LOC_Os04g56290, LOC_Os04g56520.1, LOC_Os04g56646.2, LOC_Os04g57340.1, LOC_Os04g58055.1, LOC_Os04g58100, LOC_Os04g58700, LOC_Os04g58800.1, LOC_Os05g01230.1, LOC_Os05g01240,
LOC_Os05g01510, LOC_Os05g01810, LOC_Os05g02240.2, LOC_Os05g02900, LOC_Os05g03480.3, LOC_Os05g03960.2, LOC_Os05g04510.1, LOC_Os05g04960.2, LOC_Os05g06430.1, LOC_Os05g06440.2, LOC_Os05g06450, LOC_Os05g06720.1, LOC_Os05g07260, LOC_Os05g07650.2, LOC_Os05g07790, LOC_Os05g11780.2, LOC_Os05g13580.2, LOC_Os05g19030, LOC_Os05g19670, LOC_Os05g20050.1, LOC_Os05g23130.3, LOC_Os05g23393, LOC_Os05g23720.1, LOC_Os05g24550, LOC_Os05g24560,
LOC_Os05g24601.1, LOC_Os05g27790.2, LOC_Os05g27950, LOC_Os05g28520, LOC_Os05g28730.2, LOC_Os05g28830, LOC_Os05g29990.1, LOC_Os05g31770.1, LOC_Os05g32210, LOC_Os05g33270.1, LOC_Os05g33380.1, LOC_Os05g33610, LOC_Os05g34210, LOC_Os05g35190, LOC_Os05g35780.1, LOC_Os05g37730, LOC_Os05g38000, LOC_Os05g38390, LOC_Os05g38410, LOC_Os05g38420, LOC_Os05g38550.2, LOC_Os05g38610.1, LOC_Os05g38630.1, LOC_Os05g38690.1, LOC_Os05g39670.1,
LOC_Os05g40020, LOC_Os05g41060.2, LOC_Os05g41760, LOC_Os05g41990.1, LOC_Os05g42000.1, LOC_Os05g42330.1, LOC_Os05g43360, LOC_Os05g43540.1, LOC_Os05g43690, LOC_Os05g44130, LOC_Os05g45020.1, LOC_Os05g45030, LOC_Os05g45910.2, LOC_Os05g46200, LOC_Os05g46360, LOC_Os05g46610.1, LOC_Os05g47670, LOC_Os05g47870, LOC_Os05g48020.2, LOC_Os05g48270.1, LOC_Os05g48850.1, LOC_Os05g48980.1, LOC_Os05g49080, LOC_Os05g49200.2, LOC_Os05g49350,
LOC_Os05g49370, LOC_Os05g50080, LOC_Os05g50510.1, LOC_Os06g01480, LOC_Os06g02370.1, LOC_Os06g03520, LOC_Os06g03760.2, LOC_Os06g04130.1, LOC_Os06g04650.1, LOC_Os06g04790, LOC_Os06g05410, LOC_Os06g05880.2, LOC_Os06g05980, LOC_Os06g06160.1, LOC_Os06g06250.2, LOC_Os06g06340.1, LOC_Os06g09290, LOC_Os06g10890.4, LOC_Os06g11130.1, LOC_Os06g11135.1, LOC_Os06g11310, LOC_Os06g11490.1, LOC_Os06g12790, LOC_Os06g12820, LOC_Os06g13060.1,
LOC_Os06g13230, LOC_Os06g16260, LOC_Os06g16270.1, LOC_Os06g22050, LOC_Os06g22150.1, LOC_Os06g23274, LOC_Os06g30924.3, LOC_Os06g30950.1, LOC_Os06g36030, LOC_Os06g36740.1, LOC_Os06g39260.1, LOC_Os06g39470.2, LOC_Os06g39590.1, LOC_Os06g40730, LOC_Os06g43640, LOC_Os06g43850.2, LOC_Os06g43870, LOC_Os06g44050, LOC_Os06g44160.3, LOC_Os06g44620, LOC_Os06g45070.1, LOC_Os06g45380.2, LOC_Os06g45510.1, LOC_Os06g45990.1, LOC_Os06g46000.2,
LOC_Os06g46010, LOC_Os06g47340.2, LOC_Os06g49320, LOC_Os06g50080, LOC_Os06g50300.3, LOC_Os06g51510.1, LOC_Os07g01660.2, LOC_Os07g01910.3, LOC_Os07g02810.2, LOC_Os07g05580.2, LOC_Os07g05950.1, LOC_Os07g06680.1, LOC_Os07g07580, LOC_Os07g08390, LOC_Os07g08410, LOC_Os07g09330, LOC_Os07g09600.1, LOC_Os07g10440.1, LOC_Os07g12150.1, LOC_Os07g13530.2, LOC_Os07g14270.3, LOC_Os07g14910.2, LOC_Os07g16140, LOC_Os07g20164, LOC_Os07g25540,
LOC_Os07g27810.1, LOC_Os07g28440, LOC_Os07g28644.2, LOC_Os07g31370.1, LOC_Os07g34020.1, LOC_Os07g37310.2, LOC_Os07g38120, LOC_Os07g38470, LOC_Os07g39260, LOC_Os07g39280.2, LOC_Os07g39510, LOC_Os07g39810.1, LOC_Os07g39840, LOC_Os07g40150, LOC_Os07g40910.1, LOC_Os07g41160, LOC_Os07g41320, LOC_Os07g41360.1, LOC_Os07g41600.1, LOC_Os07g42300.1, LOC_Os07g42924, LOC_Os07g43070.1, LOC_Os07g43530, LOC_Os07g43770, LOC_Os07g44280.1,
LOC_Os07g44350.1, LOC_Os07g44790.1, LOC_Os07g44930, LOC_Os07g45060.1, LOC_Os07g46170, LOC_Os07g46570.1, LOC_Os07g46670, LOC_Os07g47030, LOC_Os07g47360, LOC_Os07g47700.1, LOC_Os07g48140.1, LOC_Os07g48510.1, LOC_Os07g48550.3, LOC_Os07g48630.1, LOC_Os07g48680, LOC_Os07g49150.1, LOC_Os08g01330, LOC_Os08g01350.1, LOC_Os08g02120.1, LOC_Os08g02420.1, LOC_Os08g03570.2, LOC_Os08g04460.2, LOC_Os08g05520.1, LOC_Os08g05870, LOC_Os08g06100.2,
LOC_Os08g09240.1, LOC_Os08g10410, LOC_Os08g14860, LOC_Os08g15040.1, LOC_Os08g25734, LOC_Os08g28970.2, LOC_Os08g30930, LOC_Os08g31950.2, LOC_Os08g32610, LOC_Os08g33110, LOC_Os08g33120, LOC_Os08g33590, LOC_Os08g33710.1, LOC_Os08g33750, LOC_Os08g34190.1, LOC_Os08g36020, LOC_Os08g36170.1, LOC_Os08g36980, LOC_Os08g37060.2, LOC_Os08g37690, LOC_Os08g38170.1, LOC_Os08g38460, LOC_Os08g38700, LOC_Os08g38900.2, LOC_Os08g39290.1,
LOC_Os08g39330.1, LOC_Os08g39490, LOC_Os08g40060, LOC_Os08g40080, LOC_Os08g40500.2, LOC_Os08g40510.1, LOC_Os08g41280, LOC_Os08g41290.2, LOC_Os08g41890, LOC_Os08g42640, LOC_Os08g43130.1, LOC_Os08g43270.1, LOC_Os08g43320, LOC_Os08g43490.1, LOC_Os08g43540.2, LOC_Os08g44010.1, LOC_Os08g44020, LOC_Os08g44620, LOC_Os09g02170, LOC_Os09g02650, LOC_Os09g02729, LOC_Os09g02814, LOC_Os09g04440, LOC_Os09g13650.1, LOC_Os09g14700,
LOC_Os09g15284, LOC_Os09g17146.2, LOC_Os09g19820, LOC_Os09g19890, LOC_Os09g20420.1, LOC_Os09g20579, LOC_Os09g20640, LOC_Os09g20880, LOC_Os09g21780, LOC_Os09g23360, LOC_Os09g25490.1, LOC_Os09g26610.1, LOC_Os09g26780.1, LOC_Os09g26910.1, LOC_Os09g27210, LOC_Os09g27250, LOC_Os09g27830.2, LOC_Os09g28060.1, LOC_Os09g28600, LOC_Os09g29270.2, LOC_Os09g29380.1, LOC_Os09g30486.3, LOC_Os09g31120.2, LOC_Os09g32000, LOC_Os09g32080.1,
LOC_Os09g32240, LOC_Os09g33640, LOC_Os09g33860.3, LOC_Os09g34320.1, LOC_Os09g35630.1, LOC_Os09g35730, LOC_Os09g35860, LOC_Os09g35970.1, LOC_Os09g36250, LOC_Os09g36350.1, LOC_Os09g36770.1, LOC_Os09g36790.1, LOC_Os09g36976.1, LOC_Os09g38370.1, LOC_Os09g38740.2, LOC_Os10g02380, LOC_Os10g06130, LOC_Os10g06540, LOC_Os10g06630, LOC_Os10g07440.1, LOC_Os10g11260, LOC_Os10g12750, LOC_Os10g14194.3, LOC_Os10g20510.1, LOC_Os10g20600,
LOC_Os10g21810, LOC_Os10g22570.3, LOC_Os10g23100.1, LOC_Os10g25090.1, LOC_Os10g25170.1, LOC_Os10g26540.2, LOC_Os10g27120, LOC_Os10g27280, LOC_Os10g28254, LOC_Os10g30054.2, LOC_Os10g30600.1, LOC_Os10g32980.1, LOC_Os10g33350, LOC_Os10g33450, LOC_Os10g33630.2, LOC_Os10g33800.3, LOC_Os10g35000, LOC_Os10g35040, LOC_Os10g35050.1, LOC_Os10g35870.1, LOC_Os10g36060, LOC_Os10g36650.2, LOC_Os10g36870.1, LOC_Os10g37190.1, LOC_Os10g39170.1,
LOC_Os10g39640, LOC_Os10g40720.1, LOC_Os10g41340, LOC_Os10g42390, LOC_Os10g42840.3, LOC_Os11g01570.1, LOC_Os11g01740, LOC_Os11g03730, LOC_Os11g06740, LOC_Os11g06910, LOC_Os11g06930, LOC_Os11g07280.1, LOC_Os11g07670.4, LOC_Os11g07680.2, LOC_Os11g07889, LOC_Os11g09010, LOC_Os11g09040, LOC_Os11g09180.1, LOC_Os11g09979, LOC_Os11g10870, LOC_Os11g13870, LOC_Os11g14220.1, LOC_Os11g19480, LOC_Os11g20790.2, LOC_Os11g21990.1,
LOC_Os11g26760.1, LOC_Os11g26850.2, LOC_Os11g26860.2, LOC_Os11g28130, LOC_Os11g28310, LOC_Os11g33110, LOC_Os11g37640.1, LOC_Os11g39130, LOC_Os11g40100, LOC_Os11g40590.1, LOC_Os11g42170, LOC_Os11g42500.1, LOC_Os11g43900.2, LOC_Os11g47500.2, LOC_Os11g47510.1, LOC_Os11g47560, LOC_Os11g47570, LOC_Os11g48060.1, LOC_Os12g01560.1, LOC_Os12g01730, LOC_Os12g01740, LOC_Os12g02370.1, LOC_Os12g02589.1, LOC_Os12g02700, LOC_Os12g03470,
LOC_Os12g05080, LOC_Os12g05900, LOC_Os12g06100, LOC_Os12g06180, LOC_Os12g06260.1, LOC_Os12g07450, LOC_Os12g07550, LOC_Os12g07580.1, LOC_Os12g07590, LOC_Os12g07710.2, LOC_Os12g08160, LOC_Os12g08720, LOC_Os12g09620.1, LOC_Os12g10320, LOC_Os12g10560.1, LOC_Os12g12170, LOC_Os12g13380.1, LOC_Os12g15470, LOC_Os12g24580, LOC_Os12g25120.1, LOC_Os12g25690.3, LOC_Os12g25700.1, LOC_Os12g29430.1, LOC_Os12g31490, LOC_Os12g31780.2,
LOC_Os12g32620.2, LOC_Os12g32950.2, LOC_Os12g33070, LOC_Os12g38170.1, LOC_Os12g38810, LOC_Os12g39380.1, LOC_Os12g41600.1, LOC_Os12g42876.1, LOC_Os12g43560, LOC_Os12g43950, LOC_Os12g44150.2
